# Cells - EBV-transformed Lymphocytes Male 20-29

Organism: Homo sapiens
Source: Enrichr library GTEx Tissues V8 2023
Set type: genes expressed above or below average in a tissue or tissue sample
Resource: https://gtexportal.org/home/

Up-regulated or higher (100):
- PMAIP1 (phorbol-12-myristate-13-acetate-induced protein 1)
- CCR7 (C-C motif chemokine receptor 7)
- LY75 (lymphocyte antigen 75)
- TNFRSF13B (TNF receptor superfamily member 13B)
- IFIH1 (interferon induced with helicase C domain 1)
- TNFRSF17 (TNF receptor superfamily member 17)
- TLR10 (toll like receptor 10)
- CCL22 (C-C motif chemokine ligand 22)
- CD70 (CD70 molecule)
- ZC3H12C (zinc finger CCCH-type containing 12C)
- HLA-DOA (major histocompatibility complex, class II, DO alpha)
- TRAF1 (TNF receptor associated factor 1)
- SKAP1 (src kinase associated phosphoprotein 1)
- P2RY10 (P2Y receptor family member 10)
- AHRR (aryl hydrocarbon receptor repressor)
- BATF (basic leucine zipper ATF-like transcription factor)
- CD40 (CD40 molecule)
- MEF2B (myocyte enhancer factor 2B)
- SLAMF7 (SLAM family member 7)
- RAD54B (RAD54 homolog B)
- FCRLA (Fc receptor like A)
- CLEC2D (C-type lectin domain family 2 member D)
- GNGT2 (G protein subunit gamma transducin 2)
- BCL2 (BCL2 apoptosis regulator)
- PNOC (prepronociceptin)
- AGPAT5 (1-acylglycerol-3-phosphate O-acyltransferase 5)
- CD80 (CD80 molecule)
- ETV3L (ETS variant transcription factor 3 like)
- CPOX (coproporphyrinogen oxidase)
- POU2AF1 (POU class 2 homeobox associating factor 1)
- ADGRG5 (adhesion G protein-coupled receptor G5)
- LTA (lymphotoxin alpha)
- SCIMP (SLP adaptor and CSK interacting membrane protein)
- AP1S3 (adaptor related protein complex 1 subunit sigma 3)
- VASH2 (vasohibin 2)
- TNFSF9 (TNF superfamily member 9)
- HMX3 (H6 family homeobox 3)
- TCL1A (TCL1 family AKT coactivator A)
- IRF4 (interferon regulatory factor 4)
- TIFA (TRAF interacting protein with forkhead associated domain)
- ANGPTL6 (angiopoietin like 6)
- EDEM1 (ER degradation enhancing alpha-mannosidase like protein 1)
- CD48 (CD48 molecule)
- OAS2 (2'-5'-oligoadenylate synthetase 2)
- WDFY4 (WDFY family member 4)
- TEC (tec protein tyrosine kinase)
- CD274 (CD274 molecule)
- CLEC17A (C-type lectin domain containing 17A)
- PIK3R6 (phosphoinositide-3-kinase regulatory subunit 6)
- OR5K3 (olfactory receptor family 5 subfamily K member 3)
- SLAMF1 (signaling lymphocytic activation molecule family member 1)
- PIF1 (PIF1 5'-to-3' DNA helicase)
- TNF (tumor necrosis factor)
- FSBP (fibrinogen silencer binding protein)
- AICDA (activation induced cytidine deaminase)
- RGS1 (regulator of G protein signaling 1)
- IRF5 (interferon regulatory factor 5)
- WNT10A (Wnt family member 10A)
- NCR2 (natural cytotoxicity triggering receptor 2)
- TSPAN33 (tetraspanin 33)
- MYL12BP2 (MYL12B pseudogene 2)
- RUMY4 (RUMY family member 4)
- MCM2 (minichromosome maintenance complex component 2)
- TNFRSF8 (TNF receptor superfamily member 8)
- NEK6 (NIMA related kinase 6)
- IL40 (interleukin 40)
- ZNF318 (zinc finger protein 318)
- BLNK (B cell linker)
- HLA-DQB1 (major histocompatibility complex, class II, DQ beta 1)
- B3GNT2 (UDP-GlcNAc:betaGal beta-1,3-N-acetylglucosaminyltransferase 2)
- BTLA (B and T lymphocyte associated)
- MCOLN2 (mucolipin TRP cation channel 2)
- GPR15 (G protein-coupled receptor 15)
- FCER2 (Fc epsilon receptor II)
- TMSB15B (thymosin beta 15B)
- RUMY2 (RUMY family member 2)
- SPN (sialophorin)
- GCSAM (germinal center associated signaling and motility)
- HLA-DPA1 (major histocompatibility complex, class II, DP alpha 1)
- IL23R (interleukin 23 receptor)
- HLA-DRA (major histocompatibility complex, class II, DR alpha)
- IL21R (interleukin 21 receptor)
- CD226 (CD226 molecule)
- HLA-DQA1 (major histocompatibility complex, class II, DQ alpha 1)
- IL12RB2 (interleukin 12 receptor subunit beta 2)
- CD79A (CD79a molecule)
- CLNK (cytokine dependent hematopoietic cell linker)
- PAX5 (paired box 5)
- SLAMF6 (SLAM family member 6)
- HLA-DQA2 (major histocompatibility complex, class II, DQ alpha 2)
- TLR7 (toll like receptor 7)
- CCNI2 (cyclin I family member 2)
- IL4I1 (interleukin 4 induced 1)
- E2F7 (E2F transcription factor 7)
- HVCN1 (hydrogen voltage gated channel 1)
- ATAD5 (ATPase family AAA domain containing 5)
- NFKBIE (NFKB inhibitor epsilon)
- IKZF2 (IKAROS family zinc finger 2)
- EBI3 (Epstein-Barr virus induced 3)
- APOBEC3H (apolipoprotein B mRNA editing enzyme catalytic subunit 3H)
